Organism: Rattus norvegicus
Source: miEAA, miRBase Seed family mature

microRNAs (1):
rno-miR-3594-3p

microRNA set: ACACCGC
